# VAV3

Organism: Homo sapiens
Source: miEAA, NPInter mature

microRNAs (2):
hsa-miR-149-3p, hsa-miR-155-3p
